Organism: Homo sapiens
Source: Harmonizome dataset HMDB Metabolites of Enzymes
Set type: metabolite
Association: protein-metabolite associations by manual literature curation
Measurement: association by literature curation

Genes (34):
- APOA1 (apolipoprotein A1)
- APOA4 (apolipoprotein A4)
- APOA5 (apolipoprotein A5)
- APOB (apolipoprotein B)
- APOC3 (apolipoprotein C3)
- APOE (apolipoprotein E)
- CD36 (CD36 molecule (CD36 blood group))
- CEL (carboxyl ester lipase)
- CES1 (carboxylesterase 1)
- CETP (cholesteryl ester transfer protein)
- CPT1A (carnitine palmitoyltransferase 1A)
- CPT1B (carnitine palmitoyltransferase 1B)
- CPT2 (carnitine palmitoyltransferase 2)
- DGAT1 (diacylglycerol O-acyltransferase 1)
- DGAT2 (diacylglycerol O-acyltransferase 2)
- LIPA (lipase A, lysosomal acid type)
- LIPC (lipase C, hepatic type)
- LIPE (lipase E, hormone sensitive type)
- LIPF (lipase F, gastric type)
- LIPG (lipase G, endothelial type)
- LPL (lipoprotein lipase)
- MGLL (monoglyceride lipase)
- MOGAT1 (monoacylglycerol O-acyltransferase 1)
- MOGAT2 (monoacylglycerol O-acyltransferase 2)
- MOGAT3 (monoacylglycerol O-acyltransferase 3)
- MTTP (microsomal triglyceride transfer protein)
- P4HB (prolyl 4-hydroxylase subunit beta)
- PLB1 (phospholipase B1)
- PNLIP (pancreatic lipase)
- PNLIPRP1 (pancreatic lipase related protein 1)
- PNLIPRP2 (pancreatic lipase related protein 2 (gene/pseudogene))
- PNPLA3 (patatin like domain 3, 1-acylglycerol-3-phosphate O-acyltransferase)
- PNPLA4 (patatin like domain 4, phospholipase and triacylglycerol lipase)
- SLC27A1 (solute carrier family 27 member 1)

Set: TG(18:3(6Z,9Z,12Z)/22:5(4Z,7Z,10Z,13Z,16Z)/20:3n6)
Link: http://www.hmdb.ca/metabolites/HMDB53155
